AKR1B1
Homo sapiens, miEAA, miRTarBase mature

microRNAs (3):
- hsa-miR-1226-3p
- hsa-miR-34a-5p
- hsa-miR-342-5p
